Organism: Mus musculus
Source: Alliance of Genome Resources curated wild-type expression
Aspect: anatomical structure

Genes expressed here (1):
- Col1a1 (collagen, type I, alpha 1): (TS27, RNA in situ) PMID:33500353

Structure: adrenal gland capsule
Identifier: EMAPA:36783
Parent terms: part of adrenal gland
